Organism: Bos taurus
Source: Gene Ontology annotations
Aspect: biological process
Evidence codes: IEA electronic annotation

Genes annotated directly: involved in, IEA (8):
A0AAA9TPI6, LOC132342133, UPP1, MTAP, PNP, UPP2, DNPH1, LOC790312

Further genes annotated to more specific terms (30):
ACP3, ADA, ADA2, ADI1, ADK, AHCY, AHCYL2, APIP, BLOC1S6, DCTD, DERA, DGUOK, DTYMK, E1BA06, ENOPH1, ENPP4, GDA, HPRT1, LOC510369, LOC788520, MACROD1, MACROD2, MAPDA, MRI1, NT5C1A,
OARD1, QNG1, TK1, UPB1, URAD

GO term: nucleoside metabolic process
The chemical reactions and pathways involving a nucleoside, a nucleobase linked to either beta-D-ribofuranose (a ribonucleoside) or 2-deoxy-beta-D-ribofuranose, (a deoxyribonucleoside), e.g. adenosine, guanosine, inosine, cytidine, uridine and deoxyadenosine, deoxyguanosine, deoxycytidine and thymidine (= deoxythymidine).
Identifier: GO:0009116
Synonyms: nucleoside metabolism
Parent terms: is a nucleobase-containing small molecule metabolic process; is a carbohydrate derivative metabolic process
Child terms with annotated genes: pyrimidine nucleoside metabolic process (5); ribonucleoside metabolic process (24); 2'-deoxyribonucleoside metabolic process (7); nucleoside biosynthetic process (11); nucleoside catabolic process (12); purine nucleoside metabolic process (27)
